# Smith-McCort dysplasia 1

Organism: Caenorhabditis elegans
Source: Alliance of Genome Resources disease annotations
Evidence codes: IEA electronic annotation

A Smith-McCort dysplasia that is characterized by short limbs and a short trunk with a barrel-shaped chest and has material basis in homozygous or compound heterozygous mutation in the DYM gene (607461) on chromosome 18q21.

Associated genes (1):
- C47D12.2 (Dymeclin): implicated via orthology, IEA based on DYM (Hsa)

Identifier: DOID:0081270
Synonyms: SMC1
Parent terms: is a Smith-McCort dysplasia
